negative regulation of lipid binding (GO:1900131)
Homo sapiens, miEAA, GO Annotations mature

microRNAs (2):
hsa-miR-27b-3p, hsa-miR-27a-3p
